Set: RNA Polymerase II Transcription Termination
Species: Homo sapiens
Database: Harmonizome dataset Reactome Pathways 2024
Link: https://reactome.org/PathwayBrowser/#/R-HSA-73856
Set type: pathway
Association: protein-pathway associations from curated pathways
Measurement: association by literature curation

Genes (67):
- PAPOLA (poly(A) polymerase alpha)
- LSM11 (LSM11, U7 small nuclear RNA associated)
- CPSF3 (cleavage and polyadenylation specific factor 3)
- ALYREF (Aly/REF export factor)
- CASC3 (CASC3 exon junction complex subunit)
- NCBP2 (nuclear cap binding protein subunit 2)
- WDR33 (WD repeat domain 33)
- SRSF3 (serine and arginine rich splicing factor 3)
- U2AF2 (U2 small nuclear RNA auxiliary factor 2)
- THOC5 (THO complex subunit 5)
- PCF11 (PCF11 cleavage and polyadenylation factor subunit)
- UPF3B (UPF3B regulator of nonsense mediated mRNA decay)
- SNRPE (small nuclear ribonucleoprotein polypeptide E)
- DDX39A (DExD-box helicase 39A)
- SLBP (stem-loop histone mRNA binding protein)
- LUZP4 (leucine zipper protein 4)
- MAGOHB (mago homolog B, exon junction complex subunit)
- RNPS1 (RNA binding protein with serine rich domain 1)
- U2AF1L4 (U2 small nuclear RNA auxiliary factor 1 like 4)
- THOC1 (THO complex subunit 1)
- SRSF9 (serine and arginine rich splicing factor 9)
- CHTOP (chromatin target of PRMT1)
- ZNF473 (zinc finger protein 473)
- SARNP (SAP domain containing ribonucleoprotein)
- NCBP1 (nuclear cap binding protein subunit 1)
- MAGOH (mago homolog, exon junction complex subunit)
- NUDT21 (nudix hydrolase 21)
- SNRPD3 (small nuclear ribonucleoprotein D3 polypeptide)
- CPSF4 (cleavage and polyadenylation specific factor 4)
- CSTF1 (cleavage stimulation factor subunit 1)
- CSTF2T (cleavage stimulation factor subunit 2 tau variant)
- SYMPK (symplekin scaffold protein)
- DHX38 (DEAH-box helicase 38)
- POLDIP3 (DNA polymerase delta interacting protein 3)
- THOC3 (THO complex subunit 3)
- ZC3H11A (zinc finger CCCH-type containing 11A)
- CPSF2 (cleavage and polyadenylation specific factor 2)
- SRSF1 (serine and arginine rich splicing factor 1)
- SRSF11 (serine and arginine rich splicing factor 11)
- SNRPG (small nuclear ribonucleoprotein polypeptide G)
- FYTTD1 (forty-two-three domain containing 1)
- FIP1L1 (factor interacting with PAPOLA and CPSF1)
- DDX39B (DExD-box helicase 39B)
- SRSF2 (serine and arginine rich splicing factor 2)
- CPSF1 (cleavage and polyadenylation specific factor 1)
- SRSF4 (serine and arginine rich splicing factor 4)
- CPSF7 (cleavage and polyadenylation specific factor 7)
- SRSF7 (serine and arginine rich splicing factor 7)
- LSM10 (LSM10, U7 small nuclear RNA associated)
- SRSF5 (serine and arginine rich splicing factor 5)
- THOC6 (THO complex subunit 6)
- CSTF3 (cleavage stimulation factor subunit 3)
- CPSF6 (cleavage and polyadenylation specific factor 6)
- THOC7 (THO complex subunit 7)
- SNRPB (small nuclear ribonucleoprotein polypeptides B and B1)
- SRRM1 (serine and arginine repetitive matrix 1)
- RBM8A (RNA binding motif protein 8A)
- THOC2 (THO complex subunit 2)
- EIF4A3 (eukaryotic translation initiation factor 4A3)
- CLP1 (cleavage factor polyribonucleotide kinase subunit 1)
- U2AF1 (U2 small nuclear RNA auxiliary factor 1)
- SLU7 (spliceosome associated SLU7)
- CDC40 (cell division cycle 40)
- SNRPF (small nuclear ribonucleoprotein polypeptide F)
- PABPN1 (poly(A) binding protein nuclear 1)
- SRSF6 (serine and arginine rich splicing factor 6)
- CSTF2 (cleavage stimulation factor subunit 2)
